four-way junction DNA binding (GO:0000400)
Homo sapiens, miEAA, GO Annotations indirect mature

microRNAs (679):
hsa-let-7a-2-3p hsa-let-7a-3p hsa-let-7b-3p hsa-let-7b-5p hsa-let-7c-3p hsa-let-7e-5p hsa-let-7f-1-3p hsa-let-7f-2-3p hsa-let-7g-3p hsa-let-7g-5p hsa-miR-1-3p hsa-miR-100-5p hsa-miR-101-3p hsa-miR-106a-3p hsa-miR-106a-5p hsa-miR-106b-5p hsa-miR-1179 hsa-miR-1183 hsa-miR-1185-1-3p hsa-miR-1185-2-3p hsa-miR-1200 hsa-miR-1208 hsa-miR-122-3p hsa-miR-1228-3p hsa-miR-1231
hsa-miR-1233-5p hsa-miR-1236-3p hsa-miR-1237-3p hsa-miR-1237-5p hsa-miR-1238-5p hsa-miR-124-3p hsa-miR-1247-3p hsa-miR-1248 hsa-miR-1250-3p hsa-miR-1252-5p hsa-miR-125b-5p hsa-miR-1262 hsa-miR-127-3p hsa-miR-127-5p hsa-miR-1273h-5p hsa-miR-1275 hsa-miR-1277-5p hsa-miR-1279 hsa-miR-128-3p hsa-miR-1281 hsa-miR-1285-3p hsa-miR-129-5p hsa-miR-1295b-3p hsa-miR-1295b-5p hsa-miR-1299
hsa-miR-1304-3p hsa-miR-1306-5p hsa-miR-1307-3p hsa-miR-130a-3p hsa-miR-130a-5p hsa-miR-130b-3p hsa-miR-1323 hsa-miR-1343-3p hsa-miR-135a-5p hsa-miR-135b-5p hsa-miR-138-1-3p hsa-miR-139-3p hsa-miR-139-5p hsa-miR-141-5p hsa-miR-142-3p hsa-miR-142-5p hsa-miR-144-3p hsa-miR-1468-3p hsa-miR-146a-5p hsa-miR-1470 hsa-miR-148a-3p hsa-miR-148b-3p hsa-miR-149-3p hsa-miR-149-5p hsa-miR-150-5p
hsa-miR-153-3p hsa-miR-153-5p hsa-miR-1537-5p hsa-miR-155-5p hsa-miR-15a-5p hsa-miR-16-5p hsa-miR-17-3p hsa-miR-17-5p hsa-miR-181a-5p hsa-miR-181b-5p hsa-miR-181d-5p hsa-miR-1827 hsa-miR-183-3p hsa-miR-183-5p hsa-miR-185-3p hsa-miR-186-3p hsa-miR-186-5p hsa-miR-187-5p hsa-miR-18a-3p hsa-miR-1908-5p hsa-miR-1909-5p hsa-miR-190a-3p hsa-miR-191-3p hsa-miR-1910-3p hsa-miR-1911-3p
hsa-miR-1912-3p hsa-miR-1913 hsa-miR-192-5p hsa-miR-193a-3p hsa-miR-193b-3p hsa-miR-196b-5p hsa-miR-1976 hsa-miR-19a-3p hsa-miR-19b-3p hsa-miR-200a-3p hsa-miR-203a-3p hsa-miR-204-3p hsa-miR-205-5p hsa-miR-2053 hsa-miR-20a-3p hsa-miR-20a-5p hsa-miR-20b-5p hsa-miR-21-5p hsa-miR-2115-5p hsa-miR-212-5p hsa-miR-215-5p hsa-miR-216a-3p hsa-miR-216b-5p hsa-miR-218-5p hsa-miR-219a-1-3p
hsa-miR-219a-2-3p hsa-miR-22-3p hsa-miR-221-3p hsa-miR-221-5p hsa-miR-223-5p hsa-miR-224-5p hsa-miR-2276-3p hsa-miR-23a-3p hsa-miR-23a-5p hsa-miR-23b-3p hsa-miR-23b-5p hsa-miR-23c hsa-miR-24-3p hsa-miR-2467-3p hsa-miR-2467-5p hsa-miR-25-5p hsa-miR-26a-5p hsa-miR-26b-5p hsa-miR-27b-3p hsa-miR-27b-5p hsa-miR-29a-3p hsa-miR-29b-3p hsa-miR-300 hsa-miR-301a-3p hsa-miR-301b-3p
hsa-miR-302a-3p hsa-miR-302b-3p hsa-miR-302b-5p hsa-miR-302c-3p hsa-miR-302c-5p hsa-miR-302d-3p hsa-miR-302d-5p hsa-miR-302e hsa-miR-302f hsa-miR-30a-5p hsa-miR-30b-3p hsa-miR-30c-1-3p hsa-miR-30c-2-3p hsa-miR-31-5p hsa-miR-3117-3p hsa-miR-3119 hsa-miR-3120-3p hsa-miR-3122 hsa-miR-3123 hsa-miR-3125 hsa-miR-3133 hsa-miR-3141 hsa-miR-3144-3p hsa-miR-3150b-3p hsa-miR-3152-3p
hsa-miR-3155a hsa-miR-3155b hsa-miR-3160-3p hsa-miR-3163 hsa-miR-3169 hsa-miR-3173-3p hsa-miR-3174 hsa-miR-3177-5p hsa-miR-3179 hsa-miR-3184-5p hsa-miR-3185 hsa-miR-3187-3p hsa-miR-3187-5p hsa-miR-3189-3p hsa-miR-3192-5p hsa-miR-320a-3p hsa-miR-323a-5p hsa-miR-324-3p hsa-miR-324-5p hsa-miR-328-3p hsa-miR-329-3p hsa-miR-329-5p hsa-miR-331-3p hsa-miR-335-5p hsa-miR-338-3p
hsa-miR-338-5p hsa-miR-33a-3p hsa-miR-33a-5p hsa-miR-340-5p hsa-miR-342-3p hsa-miR-34a-5p hsa-miR-34b-3p hsa-miR-34c-5p hsa-miR-3609 hsa-miR-3612 hsa-miR-3613-3p hsa-miR-3613-5p hsa-miR-3616-5p hsa-miR-3617-3p hsa-miR-362-3p hsa-miR-3621 hsa-miR-3622a-3p hsa-miR-3622a-5p hsa-miR-3622b-3p hsa-miR-3622b-5p hsa-miR-3664-5p hsa-miR-3666 hsa-miR-3675-3p hsa-miR-3677-5p hsa-miR-3679-3p
hsa-miR-3680-3p hsa-miR-3681-3p hsa-miR-3686 hsa-miR-3689a-3p hsa-miR-3689b-3p hsa-miR-3689c hsa-miR-3692-3p hsa-miR-372-3p hsa-miR-373-3p hsa-miR-374a-5p hsa-miR-374b-3p hsa-miR-374c-3p hsa-miR-377-5p hsa-miR-378a-3p hsa-miR-378b hsa-miR-378c hsa-miR-378d hsa-miR-378e hsa-miR-378f hsa-miR-378h hsa-miR-378i hsa-miR-381-3p hsa-miR-383-5p hsa-miR-3908 hsa-miR-3913-5p
hsa-miR-3916 hsa-miR-3919 hsa-miR-3924 hsa-miR-3928-3p hsa-miR-3928-5p hsa-miR-3941 hsa-miR-3976 hsa-miR-409-3p hsa-miR-410-3p hsa-miR-422a hsa-miR-423-5p hsa-miR-4252 hsa-miR-4257 hsa-miR-4259 hsa-miR-4268 hsa-miR-4275 hsa-miR-4279 hsa-miR-4282 hsa-miR-4284 hsa-miR-4288 hsa-miR-4294 hsa-miR-4295 hsa-miR-4300 hsa-miR-431-5p hsa-miR-4310
hsa-miR-4311 hsa-miR-4314 hsa-miR-4318 hsa-miR-4324 hsa-miR-4325 hsa-miR-4328 hsa-miR-4418 hsa-miR-4423-3p hsa-miR-4424 hsa-miR-4426 hsa-miR-4427 hsa-miR-4433b-3p hsa-miR-4435 hsa-miR-4436a hsa-miR-4437 hsa-miR-4448 hsa-miR-4452 hsa-miR-4460 hsa-miR-4464 hsa-miR-4469 hsa-miR-4475 hsa-miR-4476 hsa-miR-4484 hsa-miR-4485-5p hsa-miR-4487
hsa-miR-4488 hsa-miR-4492 hsa-miR-4496 hsa-miR-4498 hsa-miR-4506 hsa-miR-4508 hsa-miR-4509 hsa-miR-450a-1-3p hsa-miR-450b-5p hsa-miR-4511 hsa-miR-4514 hsa-miR-452-3p hsa-miR-4522 hsa-miR-4525 hsa-miR-4533 hsa-miR-454-3p hsa-miR-455-3p hsa-miR-4635 hsa-miR-4638-3p hsa-miR-4638-5p hsa-miR-4643 hsa-miR-4645-5p hsa-miR-4646-5p hsa-miR-4647 hsa-miR-4651
hsa-miR-4652-5p hsa-miR-4658 hsa-miR-466 hsa-miR-4662b hsa-miR-4665-5p hsa-miR-4666a-3p hsa-miR-4667-3p hsa-miR-4668-3p hsa-miR-4668-5p hsa-miR-4672 hsa-miR-4673 hsa-miR-4674 hsa-miR-4680-3p hsa-miR-4682 hsa-miR-4684-5p hsa-miR-4689 hsa-miR-4691-5p hsa-miR-4692 hsa-miR-4693-5p hsa-miR-4695-5p hsa-miR-4697-5p hsa-miR-4699-3p hsa-miR-4701-3p hsa-miR-4701-5p hsa-miR-4707-3p
hsa-miR-4709-3p hsa-miR-4710 hsa-miR-4717-3p hsa-miR-4718 hsa-miR-4720-5p hsa-miR-4722-3p hsa-miR-4723-5p hsa-miR-4724-5p hsa-miR-4727-3p hsa-miR-4728-5p hsa-miR-4729 hsa-miR-4731-5p hsa-miR-4733-3p hsa-miR-4742-5p hsa-miR-4744 hsa-miR-4748 hsa-miR-4753-3p hsa-miR-4757-5p hsa-miR-4758-5p hsa-miR-4759 hsa-miR-4762-5p hsa-miR-4766-3p hsa-miR-4768-5p hsa-miR-4772-3p hsa-miR-4778-3p
hsa-miR-4778-5p hsa-miR-4779 hsa-miR-4781-5p hsa-miR-4782-5p hsa-miR-4784 hsa-miR-4789-3p hsa-miR-4789-5p hsa-miR-4793-3p hsa-miR-4793-5p hsa-miR-4795-3p hsa-miR-4795-5p hsa-miR-4796-3p hsa-miR-4797-5p hsa-miR-4798-5p hsa-miR-4799-3p hsa-miR-4803 hsa-miR-484 hsa-miR-486-3p hsa-miR-490-3p hsa-miR-491-3p hsa-miR-495-3p hsa-miR-4999-5p hsa-miR-5000-3p hsa-miR-5001-5p hsa-miR-5002-5p
hsa-miR-5003-3p hsa-miR-5007-3p hsa-miR-5008-5p hsa-miR-500b-3p hsa-miR-5010-5p hsa-miR-5011-5p hsa-miR-507 hsa-miR-508-5p hsa-miR-5089-5p hsa-miR-509-3-5p hsa-miR-509-3p hsa-miR-509-5p hsa-miR-511-3p hsa-miR-511-5p hsa-miR-512-3p hsa-miR-513b-5p hsa-miR-513c-5p hsa-miR-514b-5p hsa-miR-516b-5p hsa-miR-5187-3p hsa-miR-5189-5p hsa-miR-5193 hsa-miR-5196-3p hsa-miR-5197-3p hsa-miR-519a-3p
hsa-miR-519b-3p hsa-miR-519c-3p hsa-miR-519d-3p hsa-miR-520a-3p hsa-miR-520b-3p hsa-miR-520c-3p hsa-miR-520d-3p hsa-miR-520e-3p hsa-miR-520f-3p hsa-miR-520g-3p hsa-miR-520h hsa-miR-526b-3p hsa-miR-543 hsa-miR-544b hsa-miR-545-3p hsa-miR-548a-3p hsa-miR-548aa hsa-miR-548ac hsa-miR-548ae-3p hsa-miR-548ah-3p hsa-miR-548ah-5p hsa-miR-548aj-3p hsa-miR-548aj-5p hsa-miR-548am-3p hsa-miR-548an
hsa-miR-548ap-3p hsa-miR-548aq-3p hsa-miR-548ar-3p hsa-miR-548at-5p hsa-miR-548av-3p hsa-miR-548aw hsa-miR-548az-3p hsa-miR-548az-5p hsa-miR-548b-3p hsa-miR-548bb-3p hsa-miR-548c-3p hsa-miR-548d-3p hsa-miR-548e-3p hsa-miR-548f-3p hsa-miR-548f-5p hsa-miR-548g-5p hsa-miR-548h-3p hsa-miR-548j-3p hsa-miR-548l hsa-miR-548n hsa-miR-548o-3p hsa-miR-548p hsa-miR-548s hsa-miR-548t-3p hsa-miR-548t-5p
hsa-miR-548u hsa-miR-548x-3p hsa-miR-548x-5p hsa-miR-548z hsa-miR-550b-2-5p hsa-miR-557 hsa-miR-5571-3p hsa-miR-558 hsa-miR-5580-3p hsa-miR-5582-3p hsa-miR-5582-5p hsa-miR-5584-5p hsa-miR-5586-3p hsa-miR-5587-5p hsa-miR-5588-3p hsa-miR-5588-5p hsa-miR-5589-5p hsa-miR-5590-3p hsa-miR-5591-5p hsa-miR-561-3p hsa-miR-568 hsa-miR-5682 hsa-miR-5688 hsa-miR-5689 hsa-miR-569
hsa-miR-5692a hsa-miR-5694 hsa-miR-5696 hsa-miR-5698 hsa-miR-5700 hsa-miR-5706 hsa-miR-571 hsa-miR-573 hsa-miR-574-5p hsa-miR-580-5p hsa-miR-582-5p hsa-miR-583 hsa-miR-585-5p hsa-miR-586 hsa-miR-588 hsa-miR-589-3p hsa-miR-592 hsa-miR-595 hsa-miR-597-5p hsa-miR-603 hsa-miR-605-5p hsa-miR-6072 hsa-miR-6075 hsa-miR-6076 hsa-miR-6077
hsa-miR-6086 hsa-miR-6090 hsa-miR-612 hsa-miR-6126 hsa-miR-6134 hsa-miR-615-3p hsa-miR-619-5p hsa-miR-625-5p hsa-miR-630 hsa-miR-632 hsa-miR-636 hsa-miR-642a-3p hsa-miR-642b-3p hsa-miR-648 hsa-miR-6499-3p hsa-miR-650 hsa-miR-6504-3p hsa-miR-6506-5p hsa-miR-6507-5p hsa-miR-651-3p hsa-miR-6511a-5p hsa-miR-6512-3p hsa-miR-6513-5p hsa-miR-6514-3p hsa-miR-6515-3p
hsa-miR-6516-5p hsa-miR-652-3p hsa-miR-660-3p hsa-miR-661 hsa-miR-663a hsa-miR-670-3p hsa-miR-6720-5p hsa-miR-6726-5p hsa-miR-6727-3p hsa-miR-6731-5p hsa-miR-6736-5p hsa-miR-6741-3p hsa-miR-6742-3p hsa-miR-6744-3p hsa-miR-6746-3p hsa-miR-6747-3p hsa-miR-6748-5p hsa-miR-6749-3p hsa-miR-6751-5p hsa-miR-6752-3p hsa-miR-6753-5p hsa-miR-6755-3p hsa-miR-6760-3p hsa-miR-6768-3p hsa-miR-6769a-5p
hsa-miR-6769b-5p hsa-miR-6772-3p hsa-miR-6778-3p hsa-miR-6778-5p hsa-miR-6779-5p hsa-miR-6780a-5p hsa-miR-6783-3p hsa-miR-6785-5p hsa-miR-6787-5p hsa-miR-6788-5p hsa-miR-6789-3p hsa-miR-6790-3p hsa-miR-6790-5p hsa-miR-6791-3p hsa-miR-6792-3p hsa-miR-6793-3p hsa-miR-6797-3p hsa-miR-6798-5p hsa-miR-6799-5p hsa-miR-6802-5p hsa-miR-6803-5p hsa-miR-6806-3p hsa-miR-6807-5p hsa-miR-6809-3p hsa-miR-6809-5p
hsa-miR-6815-5p hsa-miR-6821-3p hsa-miR-6825-5p hsa-miR-6827-5p hsa-miR-6829-3p hsa-miR-6830-3p hsa-miR-6833-3p hsa-miR-6840-5p hsa-miR-6846-5p hsa-miR-6848-5p hsa-miR-6849-3p hsa-miR-6852-5p hsa-miR-6858-5p hsa-miR-6859-5p hsa-miR-6860 hsa-miR-6864-5p hsa-miR-6865-5p hsa-miR-6867-5p hsa-miR-6868-3p hsa-miR-6869-5p hsa-miR-6870-3p hsa-miR-6870-5p hsa-miR-6871-5p hsa-miR-6876-5p hsa-miR-6878-3p
hsa-miR-6878-5p hsa-miR-6881-3p hsa-miR-6883-5p hsa-miR-6890-3p hsa-miR-6891-3p hsa-miR-6891-5p hsa-miR-6894-3p hsa-miR-6894-5p hsa-miR-7-1-3p hsa-miR-7-2-3p hsa-miR-7-5p hsa-miR-7106-5p hsa-miR-7109-5p hsa-miR-7111-3p hsa-miR-7111-5p hsa-miR-7154-3p hsa-miR-7157-5p hsa-miR-7161-5p hsa-miR-744-5p hsa-miR-7515 hsa-miR-759 hsa-miR-762 hsa-miR-765 hsa-miR-766-3p hsa-miR-766-5p
hsa-miR-769-3p hsa-miR-769-5p hsa-miR-7847-3p hsa-miR-7849-3p hsa-miR-7851-3p hsa-miR-7854-3p hsa-miR-8066 hsa-miR-8073 hsa-miR-8083 hsa-miR-8084 hsa-miR-8085 hsa-miR-8087 hsa-miR-8485 hsa-miR-875-5p hsa-miR-876-3p hsa-miR-877-3p hsa-miR-877-5p hsa-miR-887-5p hsa-miR-889-3p hsa-miR-891b hsa-miR-892a hsa-miR-892b hsa-miR-920 hsa-miR-924 hsa-miR-92a-3p
hsa-miR-93-5p hsa-miR-939-3p hsa-miR-98-3p hsa-miR-99a-5p
